Organism: Homo sapiens
Source: ChEA3 tissue library, endocrine glands
Content: genes co-expressed with the factor in samples of this tissue

Co-expressed genes (300):
CCN2, FOSB, AGR3, BMP2, CIMAP1C, GBP1, FOXJ1, JUND, EGR2, EGR3, KLF6, ATF3, TEKT1, ARL14, TPPP, ARC, UBC, RRAD, CSRNP1, EMP1, ERRFI1, CFAP126, NR4A1, TRIB1, DUSP14,
CCN1, C6orf118, MYADM, IGHV1-68, SLC25A25, KCNA1, IGHV3OR16-12, HSPA1A, MLLT1, SOCS3, ZBED2, GPRC5A, ST6GALNAC2, TP53BP2, FOXA2, COL23A1, ITPKC, EGR1, IRF6, BCAM, ENTREP1, SF1, CAPSL, PLAAT2, LMNA,
TENT5B, NFATC1, CPXM1, PLEKHO2, MCL1, MEF2D, TCEAL2, PXDC1, AC136616.3, CSRP1, SGMS2, SKI, SELE, ANXA9, LBH, TRIM26, CDR2, CLDN4, METRNL, IER2, DRC1, ZFP36, AIF1L, CCL21, TAPBPL,
KDM6B, TES, CDH16, PRAG1, RP11-96J19.1, RTN3, RING1, GPR183, TOB2, RIPK4, CNNM4, SMR3A, CCL8, GPAT3, KCTD10, CFAP276, ENPP1, HNRNPA0, LIMK2, PLA2G4F, SEMA4A, JUNB, SOD3, TPD52, PROM1,
CLDN3, BTG2, CWH43, MMP15, CITED2, IFT140, TEX261, SERTAD1, FAM8A1, CRABP1, SDC2, UBALD1, CDC50B, GNL1, ARVCF, CDS1, HSPA1B, SOX9, ODAD4, MATN2, IL36R, LRIG1, ACTG1, NUAK2, EBF4,
BRD2, NAP1L2, SYNCRIP, CYB5D1, VEGFC, PHF1, CRYAB, PRSS16, ZBTB4, EPB41L4B, GGT7, SUN1, CSGALNACT1, FHIP1B, RAB11B, PPARD, ABHD12, RP13-766D20.1, EMD, LYSMD3, TEKT2, SMOC2, RORC, TRAF4, SH3RF1,
IL22RA1, ID4, CDC42EP2, TOM1L2, TNK1, CABIN1, CRY2, XBP1, EHD4, RFXAP, PHF2, AFAP1L2, IGHV3-22, CLCNKB, SLC4A4, PPP2CB, ZFP36L2, KLF5, FHDC1, JUN, HIRA, JUP, CD24, WFDC2, ZMIZ2,
ZSCAN18, RXRB, SH3BP4, GORASP1, TSPOAP1, ENSA, CYTH3, MAP3K14, ERLIN2, BMP7, DPT, C1orf210, ADGRA3, FGFR2, DNAJB11, RP11-529A4.4, LY75, MIDN, EPCAM, PTPN21, FOLR1, SLC25A42, KCNQ5, TRAK1, LINGO4,
CNN2, GPR107, MEPCE, CD81, AC009237.17, AC009238.7, MINDY1, VPS37B, APMAP, DSTN, PRDM2, ZBTB22, TXNDC11, KMT5A, PPP1R14C, RNASET2, ZNF672, PBX4, FMOD, SACK1H, IGHV1-67, ZBTB42, POU2AF3, SLC20A2, KRT87P,
RBPMS, RUSF1, HSD17B3, FAAH, RBMXL1, VANGL2, IGKV2-40, KRT8, VPS16, FBXL3, AGAP3, AMOTL2, USP54, CUX1, DOC2GP, CLDN23, LMOD1, GOLGA8J, PBX2, ARHGEF5, GLYR1, PEBP4, CLIC3, CPE, SLC25A23,
APH1A, LGI3, USP20, MFN2, DNALI1, LOC102724560, LTBP4, TOMM20, DDX3X, FOS, DYNLRB2, DNAJB2, JADE1, ZC3H7B, ANGPTL1, CCL2, IGLV5-37, POLDIP3, BCL2L11, CPA5, ARHGAP39, WDR1, SLC38A10, TATDN2, ZMYND11,
ZDHHC11B, TMEM9B, MTCH1, SLC12A4, KRT18, AGPAT1, CAMSAP3, KLK4, KLF10, GRAMD2B, STK25, IL33R, TMEM125, ZNF512B, RALY, LONRF1, ARID5A, TMEM129, RECQL5, PRDM16, SBDS, BCL9, GLT8D2, ITM2B, DTX3

Transcription factor: SRF (serum response factor)
